# axon midline choice point recognition

Organism: Homo sapiens
Source: miEAA, miRPathDB GO Biological process mature

microRNAs (1):
hsa-miR-423-3p
